# retrograde trans-synaptic signaling by nitric oxide, modulating synaptic transmission

Organism: Homo sapiens
Source: Gene Ontology annotations
Aspect: biological process
Evidence codes: IEA electronic annotation

Modulation of synaptic transmission by cell-cell signaling from postsynapse to presynapse, across the synaptic cleft, mediated by nitric oxide.

Genes annotated directly (1):
- GUCY1A1 (guanylate cyclase 1 soluble subunit alpha 1): involved in, IEA

Identifier: GO:0098925
Parent terms: is a retrograde trans-synaptic signaling by nitric oxide; is a trans-synaptic signaling by nitric oxide, modulating synaptic transmission
